Organism: Homo sapiens
Source: miEAA, miRTarBase mature

microRNAs (65):
- hsa-miR-376c-5p
- hsa-miR-6840-3p
- hsa-miR-603
- hsa-miR-6807-5p
- hsa-miR-6499-3p
- hsa-miR-6779-5p
- hsa-miR-329-3p
- hsa-miR-3689d
- hsa-miR-485-5p
- hsa-miR-548c-3p
- hsa-miR-32-5p
- hsa-miR-8485
- hsa-miR-3689c
- hsa-miR-7160-5p
- hsa-miR-376b-5p
- hsa-miR-1827
- hsa-miR-7161-3p
- hsa-miR-4797-5p
- hsa-miR-190a-3p
- hsa-miR-455-3p
- hsa-miR-3190-3p
- hsa-miR-5191
- hsa-miR-3689a-3p
- hsa-miR-6884-5p
- hsa-miR-4657
- hsa-miR-582-5p
- hsa-miR-101-3p
- hsa-miR-4491
- hsa-miR-33a-5p
- hsa-miR-3681-5p
- hsa-miR-6833-5p
- hsa-miR-34b-3p
- hsa-miR-4649-3p
- hsa-miR-1277-5p
- hsa-miR-7847-3p
- hsa-miR-30b-3p
- hsa-miR-4789-5p
- hsa-miR-6516-5p
- hsa-miR-550b-2-5p
- hsa-miR-665
- hsa-miR-6893-5p
- hsa-miR-6808-5p
- hsa-miR-499a-3p
- hsa-miR-940
- hsa-miR-1273h-5p
- hsa-miR-6849-5p
- hsa-miR-362-3p
- hsa-miR-3148
- hsa-miR-377-5p
- hsa-miR-5011-5p
- hsa-miR-6880-5p
- hsa-miR-4478
- hsa-miR-3941
- hsa-miR-3929
- hsa-miR-499b-3p
- hsa-miR-93-5p
- hsa-miR-6780a-5p
- hsa-miR-6851-5p
- hsa-miR-6504-3p
- hsa-miR-6086
- hsa-miR-873-5p
- hsa-miR-6124
- hsa-miR-130b-3p
- hsa-miR-3689b-3p
- hsa-miR-634

microRNA set: STYX
